microcephaly (part 1 of 2)
Homo sapiens, Rat Genome Database disease ontology annotations

A congenital nervous system abnormality that is characterized by a significantly smaller than normal head in infants.

Identifier: DOID:10907
Synonyms: Congenital microcephaly; Microcephalies; microcephalus; microencephaly; Severe Congenital Microcephalies; Severe Congenital Microcephaly
Parent terms: is a congenital nervous system abnormality; is a Malformations of Cortical Development, Group I; is a Craniofacial Abnormalities
Child terms with annotated genes: pseudo-TORCH syndrome 1 (1); PHGDH deficiency (1); PSAT deficiency (1); neurodevelopmental disorder with microcephaly, absent speech, and hypotonia (1); Warburg micro syndrome (4); porencephaly (3); microcephaly with or without chorioretinopathy, lymphedema, or mental retardation (1); Feingold syndrome (1); Mowat-Wilson syndrome (1); MEHMO syndrome (1); syndromic X-linked intellectual disability Najm type (1); Christianson syndrome (9); severe combined immunodeficiency 124 (1); Seckel syndrome 1 (3); Seckel syndrome 4 (1); Seckel syndrome 2 (2); Arboleda-Tham syndrome (3); primary microcephaly (91); Zaki syndrome (1); spastic tetraplegia, thin corpus callosum, and progressive microcephaly (1); neurodevelopmental disorder with microcephaly, ataxia, and seizures (1); Li-Takada-Miyake syndrome (1); neurodevelopmental disorder with ataxia and brain abnormalities (1); neurodevelopmental disorder with dysmorphic facies, brain anomalies, and seizures (1); microcephaly, epilepsy, and diabetes syndrome (3); neurodevelopmental disorder with microcephaly, cortical malformations, and spasticity (1); Neu-Laxova syndrome 1 (2); mandibulofacial dysostosis, Guion-Almeida type (1); microcephaly, seizures, and developmental delay (2); spondyloepimetaphyseal dysplasia, Genevieve-type (1); mosaic variegated aneuploidy syndrome (7); Galloway-Mowat syndrome (12); microcephaly, growth deficiency, seizures, and brain malformations (1); neurodevelopmental disorder with microcephaly, cataracts, and renal abnormalities (1); intellectual developmental disorder with abnormal behavior, microcephaly, and short stature (1); complex cortical dysplasia with other brain malformations 15 (1); microcephaly-micromelia syndrome (1); Stromme syndrome (1); infantile cerebral and cerebellar atrophy with postnatal progressive microcephaly (1); Kaufman oculocerebrofacial syndrome (1); Cohen syndrome (2); cleft palate, cardiac defects, and intellectual disability (1); syndromic microphthalmia 13 (1); linear skin defects with multiple congenital anomalies 2 (1); CK syndrome (1); Filippi syndrome (1); lissencephaly 3 (4); lissencephaly 4 (2); lissencephaly 6 (1); NEURODEGENERATION, CHILDHOOD-ONSET, WITH PROGRESSIVE MICROCEPHALY (1); NEURODEVELOPMENTAL DISORDER WITH MICROCEPHALY, SEIZURES, AND NEONATAL CHOLESTASIS (1); Neurodevelopmental Disorder with Microcephaly, Epilepsy, and Hypomyelination (1); Lowry-Wood Syndrome (1); Raine Syndrome (1); Tsukahara Syndrome (1); neurodevelopmental disorder with microcephaly, arthrogryposis, and structural brain anomalies (6); Nabais Sa-de Vries Syndrome, Type 1 (1); Hoyeraal-Hreidarsson Syndrome (5); FETAL AKINESIA, RESPIRATORY INSUFFICIENCY, MICROCEPHALY, POLYMICROGYRIA, AND DYSMORPHIC FACIES (1); Wiedemann-Steiner syndrome (5)
Evidence codes: EXP inferred from experiment; IAGP association of genotype and phenotype; IMP mutant phenotype; ISO sequence orthology; ISS sequence or structural similarity

Genes annotated directly (624):
- AAAS: IAGP from ClinVar PMID:25741868
- ABCD4 (ATP binding cassette subfamily D member 4): IAGP from ClinVar PMID:25741868
- ABL1: IAGP from ClinVar PMID:25741868
- ACADSB: IAGP from ClinVar PMID:25741868
- ACE: IAGP from ClinVar PMID:25741868
- ACO2: IAGP from ClinVar PMID:25741868
- ACOX1: IAGP from ClinVar PMID:25741868
- ACP5: IAGP from ClinVar PMID:21217752
- ACSL4: IAGP from ClinVar PMID:10854107
- ACTA2: IAGP from ClinVar PMID:15138499
- ACTB: IAGP from ClinVar; IAGP from ClinVar PMID:25741868
- ADAR: IAGP from ClinVar PMID:25741868
- ADARB1: IAGP from ClinVar PMID:25741868
- ADD3: IAGP from ClinVar PMID:25741868
- ADGRL2: ISO PMID:30340542
- ADNP: IAGP from ClinVar PMID:24531329; IAGP from ClinVar PMID:25741868
- AFF2: IAGP from ClinVar PMID:25741868
- AFF4: IAGP from ClinVar PMID:25730767
- AFG2A: IAGP from ClinVar PMID:25741868
- AFG3L2: IAGP from ClinVar PMID:25741868
- AGT: IAGP from ClinVar PMID:25741868
- AGTPBP1: IAGP from ClinVar PMID:25741868
- AHI1: IAGP from ClinVar PMID:28492532
- ALDH18A1: IAGP from ClinVar PMID:25741868
- ALG1: IAGP from ClinVar PMID:17576681; IAGP from ClinVar PMID:25741868
- ALG13: IAGP from ClinVar PMID:33734437
- ALG14: IAGP from ClinVar PMID:25741868
- ALG3: IAGP from ClinVar; IAGP from ClinVar PMID:25741868
- ALG8: IAGP from ClinVar PMID:23806237
- ALS2: IAGP from ClinVar PMID:25741868
- ALX4: IAGP from ClinVar PMID:19692347
- AMPD2 (adenosine monophosphate deaminase 2): IAGP from ClinVar PMID:25741868
- ANK1: IAGP from ClinVar PMID:25741868
- ANKLE2: IAGP from ClinVar PMID:25259927
- ANKRD11: IAGP from ClinVar; IAGP from ClinVar PMID:21782149; IAGP from ClinVar PMID:25741868
- ANKRD17: IAGP from ClinVar PMID:25741868
- AP4M1: IAGP from ClinVar PMID:24700674
- AP4S1: IAGP from ClinVar PMID:16199547
- AR: IAGP from ClinVar PMID:10359561
- ARCN1: IAGP from ClinVar PMID:25741868
- ARF3: IAGP from ClinVar PMID:25741868
- ARFGEF1: IAGP from ClinVar PMID:25741868
- ARFGEF2: IAGP from ClinVar PMID:25741868
- ARHGAP1: IAGP from ClinVar PMID:25741868
- ARHGEF2: IAGP from ClinVar PMID:25741868
- ARHGEF9: IAGP from ClinVar PMID:28492532
- ARID1A: IAGP from ClinVar; IAGP from ClinVar PMID:25741868; IAGP from ClinVar PMID:28492532
- ARID1B (AT-rich interaction domain 1B): IAGP from ClinVar; IAGP from ClinVar PMID:17576681; IAGP from ClinVar PMID:25741868
- ARL14EP: IAGP from ClinVar PMID:25741868
- ARSA: IAGP from ClinVar PMID:25741868
- ARV1: IAGP from ClinVar PMID:25741868
- ARVCF: IAGP from ClinVar PMID:25741868
- ARX: IAGP from ClinVar PMID:25741868
- ASH1L: IAGP from ClinVar; IAGP from ClinVar PMID:25363760; IAGP from ClinVar PMID:25741868
- ASPM: IAGP from ClinVar; IAGP from ClinVar PMID:12355089; IAGP from ClinVar PMID:19028728; 4 more
- ASPNAT: IAGP from ClinVar PMID:25741868
- ASXL1: IAGP from ClinVar; IAGP from ClinVar PMID:16412590; IAGP from ClinVar PMID:25741868
- ASXL3: IAGP from ClinVar; IAGP from ClinVar PMID:25131622; IAGP from ClinVar PMID:25741868
- ATL1: IAGP from ClinVar PMID:19423133
- ATM: IAGP from ClinVar PMID:19781682; IAGP from ClinVar PMID:25741868
- ATN1 (atrophin 1): IAGP from ClinVar PMID:25741868
- ATP2B3 (ATPase plasma membrane Ca2+ transporting 3): IAGP from ClinVar PMID:25741868
- ATP6V1B1: IAGP from ClinVar PMID:18368028
- ATP7A: IAGP from ClinVar PMID:18414213
- ATP8A2 (ATPase phospholipid transporting 8A2): IAGP from ClinVar PMID:28492532
- ATPAF2: IAGP from ClinVar; IAGP from ClinVar PMID:16199547; IAGP from ClinVar PMID:25741868
- ATR: IAGP from ClinVar PMID:25741868
- ATRX: IAGP from ClinVar; IAGP from ClinVar PMID:10632111; IAGP from ClinVar PMID:11050622; 1 more
- AUTS2: IAGP from ClinVar PMID:25205402
- BAP1: IAGP from ClinVar PMID:25741868
- BCAP31: IAGP from ClinVar PMID:10329713; IAGP from ClinVar PMID:25741868
- BCKDHB: IAGP from ClinVar PMID:25741868
- BCKDK: IAGP from ClinVar PMID:25741868
- BCL11B: IAGP from ClinVar; IAGP from ClinVar PMID:25741868
- BCORL1: IAGP from ClinVar PMID:25741868
- BLM: IAGP from ClinVar PMID:24728327
- BMP4: IAGP from ClinVar PMID:25741868
- BPTF: IAGP from ClinVar; IAGP from ClinVar PMID:25741868; IAGP from ClinVar PMID:28942966
- BRAT1: IAGP from ClinVar PMID:22279524; IAGP from ClinVar PMID:25741868
- BRCA2: IAGP from ClinVar PMID:11802209
- BRF1: IAGP from ClinVar; IAGP from ClinVar PMID:25561519
- BUB1B: EXP from CTD PMID:15475955
- C19orf12: IAGP from ClinVar PMID:23166001
- CACNA1A: IAGP from ClinVar PMID:10371528; IAGP from ClinVar PMID:11439943; IAGP from ClinVar PMID:24091540
- CACNA1D: IAGP from ClinVar; IAGP from ClinVar PMID:25741868
- CACNA1G: IAGP from ClinVar PMID:28492532
- CAMK2B: IAGP from ClinVar PMID:29100089
- CAMSAP1: IAGP from ClinVar PMID:25741868
- CAPN15: IAGP from ClinVar PMID:25741868
- CARS2: IAGP from ClinVar PMID:25741868
- CASK: EXP from CTD PMID:19165920; IAGP from ClinVar PMID:18414213; IAGP from ClinVar PMID:25741868; 1 more
- CBL: IAGP from ClinVar; IAGP from ClinVar PMID:25741868
- CBS: IAGP from ClinVar PMID:10363126; IAGP from ClinVar PMID:25741868
- CC2D2A: IAGP from ClinVar PMID:16199547; IAGP from ClinVar PMID:25741868
- CCDC186: IAGP from ClinVar PMID:33259146
- CCDC88A: IAGP from ClinVar PMID:25741868
- CDC42BPB: IAGP from ClinVar PMID:25741868
- CDC45: IAGP from ClinVar PMID:25741868; IAGP from ClinVar PMID:28492532
- CDC6: IAGP from ClinVar PMID:25741868
- CDK13: IAGP from ClinVar PMID:25741868
- CDK19: IAGP from ClinVar PMID:25741868
- CDK5RAP2: IAGP from ClinVar PMID:25741868; IAGP PMID:26436113; IAGP from ClinVar PMID:32581362; 1 more
- CDKL2: IAGP from ClinVar PMID:25741868
- CDKL5: IAGP from ClinVar PMID:21318334
- CDON: IAGP from ClinVar PMID:25741868
- CENPF: IAGP from ClinVar PMID:25741868
- CEP290: IAGP from ClinVar PMID:25741868
- CEP63 (centrosomal protein 63): EXP from CTD PMID:21983783; IAGP from ClinVar
- CFTR: IAGP from ClinVar PMID:10719683
- CHAMP1: IAGP from ClinVar; IAGP from ClinVar PMID:25741868
- CHD2: IAGP from ClinVar; IAGP from ClinVar PMID:23708187; IAGP from ClinVar PMID:25741868
- CHD7: IAGP from ClinVar; IAGP from ClinVar PMID:16169932; IAGP from ClinVar PMID:17684005; 1 more
- CHRNB2 (cholinergic receptor nicotinic beta 2 subunit): IAGP from ClinVar PMID:25741868
- CILK1: IAGP from ClinVar PMID:25741868
- CIT (citron rho-interacting serine/threonine kinase): IAGP from ClinVar; IAGP from ClinVar PMID:25741868; ISO PMID:10219263
- CITED2: IAGP from ClinVar PMID:25741868
- CLCN1: IAGP from ClinVar PMID:23152584
- CLCN3: IAGP from ClinVar PMID:25741868
- CLCN4: IAGP from ClinVar; IAGP from ClinVar PMID:25741868
- CLDN5: IAGP from ClinVar PMID:25741868
- CLPP: IAGP from ClinVar PMID:25741868
- CLTC: IAGP from ClinVar PMID:25741868
- CNKSR2: IAGP from ClinVar PMID:25223753; IAGP from ClinVar PMID:25741868
- CNTNAP1: IAGP from ClinVar PMID:25741868
- COG1: IAGP from ClinVar PMID:25741868
- COL4A1: IAGP from ClinVar; IAGP from ClinVar PMID:25741868; IAGP from ClinVar PMID:28492532; 1 more
- COL7A1: IAGP from ClinVar PMID:12787275; IAGP from ClinVar PMID:16971478
- COL9A1: IAGP from ClinVar PMID:28492532
- COMP: IAGP from ClinVar PMID:25741868
- COPB2: ISS from MouseDO
- COQ4: IAGP from ClinVar PMID:25658047
- CPAP: IAGP from ClinVar PMID:15793586; IAGP from ClinVar PMID:20301772
- CPLANE1: IAGP from ClinVar PMID:25741868
- CR2: IAGP from ClinVar PMID:22035880
- CREBBP: IAGP from ClinVar; IAGP from ClinVar PMID:16757948; IAGP from ClinVar PMID:18414213; 1 more
- CRELD1: IAGP from ClinVar PMID:25741868
- CSMD1: IAGP from ClinVar PMID:25741868
- CSNK2A1: IAGP from ClinVar PMID:11574463; IAGP from ClinVar PMID:25741868
- CTCF (CCCTC-binding factor): IAGP from ClinVar PMID:25741868
- CTDP1: IAGP from ClinVar PMID:14517542; IAGP from ClinVar PMID:25741868
- CTNNB1: IAGP from ClinVar; IAGP from ClinVar PMID:23033978; IAGP from ClinVar PMID:25741868
- CTSK (cathepsin K): IAGP from ClinVar PMID:10074491
- CUL3: IAGP from ClinVar PMID:25741868
- CUL4B (cullin 4B): IAGP from ClinVar PMID:17236139; IAGP from ClinVar PMID:25741868
- CYB5R3: IAGP from ClinVar PMID:25741868
- CYFIP2: IAGP from ClinVar PMID:21107423; IAGP from ClinVar PMID:25741868
- CYP11B2: IAGP from ClinVar PMID:12788848; IAGP from ClinVar PMID:16199547
- DARS2: IAGP from ClinVar PMID:16199547
- DCTN2: IAGP from ClinVar PMID:25741868
- DCX: IAGP from ClinVar PMID:11071144; IAGP from ClinVar PMID:11175293
- DDX11: IAGP from ClinVar PMID:25741868
- DDX3X: IAGP from ClinVar; IAGP from ClinVar PMID:22722829; IAGP from ClinVar PMID:25741868; 1 more
- DEAF1: IAGP from ClinVar PMID:24668509; IAGP from ClinVar PMID:25741868
- DENND5B: IAGP from ClinVar PMID:25741868
- DES: IAGP from ClinVar PMID:17325244
- DHCR7: IAGP from ClinVar PMID:10814720
- DHX30 (DExH-box helicase 30): IAGP from ClinVar PMID:25741868; IAGP from ClinVar PMID:28327206
- DIAPH1 (diaphanous related formin 1): IAGP from ClinVar PMID:25741868; IAGP from ClinVar PMID:28492532
- DLAT: IAGP from ClinVar PMID:25741868
- DMAP1: IAGP from ClinVar PMID:25741868
- DMD: IAGP from ClinVar PMID:15643612; IAGP from ClinVar PMID:17259292
- DNA2: IAGP from ClinVar PMID:25741868
- DNAH14: IAGP from ClinVar PMID:25741868
- DNM1L: EXP from CTD PMID:17460227; IAGP from ClinVar PMID:20696759
- DNMT3A: EXP from CTD PMID:30478443; IAGP from ClinVar PMID:25741868
- DOCK6: IAGP from ClinVar PMID:25741868
- DOK7: IAGP from ClinVar; IAGP from ClinVar PMID:25741868
- DONSON: EXP from CTD PMID:28191891; IAGP from ClinVar PMID:25741868
- DUS1L: IAGP from ClinVar PMID:25741868
- DVL1: IAGP from ClinVar PMID:25741868
- DYNC1H1: EXP from CTD PMID:23603762; IAGP from ClinVar PMID:18466635; IAGP from ClinVar PMID:25741868
- DYRK1A: IAGP from ClinVar; IAGP from ClinVar PMID:18414213; IAGP from ClinVar PMID:25167861; 2 more
- EARS2: IAGP from ClinVar PMID:22492562; IAGP from ClinVar PMID:25741868
- EBF3: IAGP from ClinVar PMID:25741868
- ECHS1: IAGP from ClinVar PMID:25741868
- EFL1: IAGP from ClinVar PMID:25741868
- EFTUD2: IAGP from ClinVar PMID:24470203; IAGP PMID:24470203; IAGP from ClinVar PMID:25741868
- EHMT1: IAGP from ClinVar PMID:15805155; IAGP from ClinVar PMID:19264732; IAGP from ClinVar PMID:25741868
- EIF2B1: IAGP from ClinVar PMID:25741868
- ELAC2: IAGP from ClinVar PMID:25741868
- EMC1 (ER membrane protein complex subunit 1): IAGP from ClinVar PMID:25741868
- ENG: IAGP from ClinVar PMID:17576681
- ENTPD8: IAGP from ClinVar PMID:25741868
- EP300: IAGP from ClinVar; IAGP from ClinVar PMID:15706485; IAGP from ClinVar PMID:25741868
- EP400: IAGP from ClinVar PMID:25741868
- EPG5: IAGP from ClinVar PMID:25741868
- ERCC4: IAGP from ClinVar PMID:17183314; IAGP from ClinVar PMID:25741868
- ERCC6: EXP from CTD PMID:10739753
- ERCC8: IAGP from ClinVar PMID:19894250
- ERF: IAGP from ClinVar PMID:25741868
- F8: IAGP from ClinVar PMID:25741868
- FAM20C: IAGP from ClinVar PMID:25741868
- FANCE: IAGP from ClinVar PMID:25741868
- FARS2: IAGP from ClinVar PMID:25741868
- FAT4: IAGP from ClinVar PMID:25741868
- FCN3: IAGP from ClinVar PMID:25741868
- FDXR: IAGP from ClinVar PMID:25741868
- FEZF2: IAGP from ClinVar PMID:25741868
- FGF10: IAGP from ClinVar PMID:25741868
- FGF8: IAGP from ClinVar PMID:25741868
- FGFR2: IAGP from ClinVar PMID:10067911
- FGFRL1: IAGP from ClinVar PMID:25741868
- FH: IAGP from ClinVar PMID:25741868
- FLNA: IAGP from ClinVar PMID:28492532
- FLVCR1: IAGP from ClinVar PMID:25741868
- FMN2: IAGP from ClinVar PMID:25741868
- FN1: IAGP from ClinVar PMID:25741868
- FOXG1: EXP from CTD PMID:18627055; IAGP from ClinVar; IAGP from ClinVar PMID:1356269; 3 more
- FOXP1: IAGP from ClinVar PMID:28492532
- FREM1: IAGP from ClinVar PMID:25741868
- FRMD4A: IAGP from ClinVar PMID:25741868
- FRMD5: IAGP from ClinVar PMID:25741868
- FRMPD4: IAGP from ClinVar; IAGP from ClinVar PMID:25741868
- GABBR2: IAGP from ClinVar PMID:25741868
- GABRB1: IAGP from ClinVar PMID:25741868
- GABRB2: IAGP from ClinVar PMID:25741868
- GABRB3: IAGP from ClinVar PMID:28492532
- GABRG2: IAGP from ClinVar PMID:25741868
- GATA4: IAGP from ClinVar PMID:18672102
- GBA1: IAGP from ClinVar PMID:12595585
- GHSR: IAGP from ClinVar PMID:14715843
- GJA1: IAGP from ClinVar PMID:28492532
- GJB2: IAGP from ClinVar PMID:10204859; IAGP from ClinVar PMID:10218527
- GLDC: IAGP from ClinVar PMID:16601880; IAGP from ClinVar PMID:25741868
- GLI2: IAGP from ClinVar; IAGP from ClinVar PMID:25741868; IAGP from ClinVar PMID:28492532
- GLI3 (GLI family zinc finger 3): IAGP from ClinVar PMID:25741868
- GLRA1: IAGP from ClinVar PMID:24108130
- GNAI1: IAGP from ClinVar PMID:25741868
- GNB1: IAGP from ClinVar; IAGP from ClinVar PMID:25741868
- GRIA3: IAGP from ClinVar PMID:20716669
- GRIA4: IAGP from ClinVar PMID:25741868
- GRID2: IAGP from ClinVar PMID:25741868
- GRIK2: IAGP from ClinVar PMID:25741868
- GRIN1: IAGP from ClinVar PMID:25741868; IAGP from ClinVar PMID:28492532
- GRIN2A: IAGP from ClinVar; IAGP from ClinVar PMID:25741868
- GRIN2B: IAGP from ClinVar PMID:25741868; IAGP from ClinVar PMID:28492532
- GRM7: IAGP from ClinVar PMID:25741868
- GYS2 (glycogen synthase 2): IAGP from ClinVar PMID:28492532
- H1-4: IAGP from ClinVar PMID:25741868
- H3-3A: IAGP from ClinVar PMID:25741868
- H4C3: EXP from CTD PMID:28920961
- HADHB: IAGP from ClinVar PMID:25741868
- HARS1: IAGP from ClinVar PMID:17576681; IAGP from ClinVar PMID:25741868
- HDAC2: IAGP from ClinVar PMID:11302704
- HDAC4: IAGP from ClinVar PMID:25741868
- HDAC8: IAGP from ClinVar; IAGP from ClinVar PMID:20301283; IAGP from ClinVar PMID:25741868
- HESX1: IAGP from ClinVar PMID:19093031
- HPRT1: IAGP from ClinVar PMID:15571220
- HSPG2: IAGP from ClinVar PMID:25741868
- HUWE1: IAGP from ClinVar; IAGP from ClinVar PMID:25741868
- IARS2: IAGP from ClinVar PMID:25741868
- IBA57: IAGP from ClinVar PMID:25741868
- IDH2: IAGP from ClinVar PMID:20171147
- IFIH1: IAGP from ClinVar PMID:24686847
- IFT122: IAGP from ClinVar PMID:25741868
- IFT172: IAGP from ClinVar PMID:25741868
- IFT74: IAGP from ClinVar PMID:25741868
- IGF1: IMP PMID:20668042
- IGF1R: IAGP from ClinVar; IAGP from ClinVar PMID:22309212; IAGP from ClinVar PMID:25741868
- IGHMBP2: IAGP from ClinVar PMID:23566544
- IL1RAPL1: IAGP from ClinVar PMID:25741868
- INPP5K: IAGP from ClinVar PMID:25741868
- IQSEC2: IAGP from ClinVar PMID:21686261; IAGP from ClinVar PMID:25741868
- ITGB6: IAGP from ClinVar PMID:25741868
- ITPR1: IAGP from ClinVar; IAGP from ClinVar PMID:12824425
- ITSN1: IAGP from ClinVar PMID:25741868
- JARID2: IAGP from ClinVar PMID:25741868
- KANSL1: IAGP from ClinVar PMID:20301783
- KAT6A: IAGP from ClinVar PMID:17374998; IAGP from ClinVar PMID:25728777; IAGP from ClinVar PMID:25741868
- KCNA2: IAGP from ClinVar PMID:25741868
- KCNJ10: IAGP from ClinVar PMID:24378235; IAGP from ClinVar PMID:32581362
- KCNJ2: IAGP from ClinVar PMID:16217063
- KCNMA1: IAGP from ClinVar PMID:25741868
- KCNQ2: IAGP from ClinVar PMID:23934111
- KCNQ3: IAGP from ClinVar PMID:28492532
- KCNT1 (potassium sodium-activated channel subfamily T member 1): IAGP from ClinVar PMID:25741868
- KCNV2: IAGP from ClinVar PMID:17896311
- KDM3B: IAGP from ClinVar PMID:25741868
- KDM5C: IAGP from ClinVar; IAGP from ClinVar PMID:25666439
- KDM6A: IAGP from ClinVar; IAGP from ClinVar PMID:23076834
- KIF11: IAGP from ClinVar; IAGP from ClinVar PMID:22284827; IAGP from ClinVar PMID:25741868
- KIF14: IAGP from ClinVar PMID:25741868
- KIF1A: IAGP from ClinVar PMID:25265257; IAGP from ClinVar PMID:25741868
- KIF20B: ISS from MouseDO
- KIF23: IAGP from ClinVar PMID:26539891
- KIF2A: EXP from CTD PMID:23603762; IAGP from ClinVar PMID:25741868
- KIF5C: EXP from CTD PMID:23603762
- KIFBP: EXP from CTD PMID:15883926
- KLHL15: IAGP from ClinVar PMID:25741868
- KLHL7: IAGP from ClinVar PMID:25741868
- KMT2A: IAGP from ClinVar PMID:22795537; IAGP from ClinVar PMID:25741868
- KMT2B: IAGP from ClinVar PMID:25741868
- KMT2C: IAGP from ClinVar; IAGP from ClinVar PMID:25741868
- KMT2D: IAGP from ClinVar; IAGP from ClinVar PMID:25741868
- KMT2E: IAGP from ClinVar PMID:25741868; IAGP from ClinVar PMID:25741869
- KNL1: IAGP from ClinVar PMID:25741868
- KNTC1: IAGP from ClinVar PMID:25741868
- KRAS: IAGP from ClinVar PMID:25741868
- KRIT1: IAGP from ClinVar PMID:25741868
- KYNU: IAGP from ClinVar PMID:25741868
- L1CAM: IAGP from ClinVar PMID:10797421
- LARP7: IAGP from ClinVar PMID:25741868
- LEMD2: IAGP from ClinVar PMID:25741868
- LIG3: IAGP from ClinVar PMID:25741868
- LIG4: IAGP from ClinVar PMID:11779494; IAGP from ClinVar PMID:25741868
- LINS1: IAGP from ClinVar PMID:25741868; IAGP from ClinVar PMID:28492532
- LMBRD2: IAGP from ClinVar PMID:25741868
- LMNB1 (lamin B1): IAGP from ClinVar PMID:25741868
- LMNB2: IAGP from ClinVar PMID:25741868
- LONP1: IAGP from ClinVar PMID:25741868
- LRP5: IAGP from ClinVar PMID:25741868
- LRP6: IAGP from ClinVar PMID:25741868
- LRPPRC: IAGP from ClinVar PMID:25741868
- LRRC8A: IAGP from ClinVar PMID:25741868
- LZTR1: IAGP from ClinVar PMID:24362817
- MACF1: IAGP from ClinVar PMID:25741868
- MAP1B: IAGP from ClinVar PMID:25741868
- MAP2K2: IAGP from ClinVar PMID:17366577
- MAP3K12: IAGP from ClinVar PMID:25741868
- MAP3K7: IAGP from ClinVar PMID:25741868
- MAPK1: IAGP from ClinVar PMID:25741868
- MASP1 (MBL associated serine protease 1): IAGP from ClinVar PMID:25741868
- MAST1: IAGP from ClinVar PMID:25741868
- MAU2: IAGP from ClinVar PMID:25741868
- MBD5 (methyl-CpG binding domain protein 5): IAGP from ClinVar; IAGP from ClinVar PMID:25741868
- MBTPS2: IAGP from ClinVar PMID:25741868
- MCM4: IAGP from ClinVar PMID:25741868
- MCPH1: IAGP PMID:12046007; IAGP from ClinVar PMID:20978018; IAGP from ClinVar PMID:25741868; 2 more
- MCUB (mitochondrial calcium uniporter dominant negative subunit beta): IAGP from ClinVar PMID:25741868
- MECP2: IAGP from ClinVar PMID:10508514; IAGP from ClinVar PMID:10814718; IAGP from ClinVar PMID:11007980; 3 more
- MED12: IAGP from ClinVar; IAGP from ClinVar PMID:25741868
- MED13: IAGP from ClinVar PMID:25741868
- MED13L: IAGP from ClinVar; IAGP from ClinVar PMID:25741868
- MED23: IAGP from ClinVar PMID:25741868
- MED27: IAGP from ClinVar PMID:25741868
- MED29: IAGP from ClinVar PMID:25741868
- MEGF10: IAGP from ClinVar PMID:25741868
- MFSD2A: EXP from CTD PMID:26005865; IAGP from ClinVar PMID:25741868
- MFSD8: IAGP from ClinVar PMID:25741868
- MID1: IAGP from ClinVar PMID:25741868
- MIPEP: IAGP from ClinVar PMID:25741868; IAGP from ClinVar PMID:27799064
- MIR17HG: EXP from CTD PMID:21892160; IAGP from ClinVar PMID:21892160
- MKS1: IAGP from ClinVar PMID:16415886; IAGP from ClinVar PMID:24608809
- MMAA: IAGP from ClinVar PMID:25741868
- MMACHC: IAGP from ClinVar PMID:16311595
- MOCS1: IAGP from ClinVar PMID:11891227; IAGP from ClinVar PMID:25741868
- MORC2: IAGP from ClinVar PMID:25741868
- MT-ND5: IAGP from ClinVar PMID:28027978
- MT-RNR2 (mitochondrially encoded 16S RNA): IAGP from ClinVar PMID:25741868
- MTFMT: IAGP from ClinVar PMID:21907147; IAGP from ClinVar PMID:25741868
- MTHFR: IAGP from ClinVar PMID:25741868
- MTOR: IAGP from ClinVar PMID:28492532
- MTR: IAGP from ClinVar PMID:25741868
- MVK: IAGP from ClinVar PMID:11313769
- MYCN: IAGP from ClinVar; IAGP from ClinVar PMID:15821734; IAGP from ClinVar PMID:25741868
- MYO7A: IAGP from ClinVar PMID:25741868
- MYT1L: IAGP from ClinVar PMID:25741868
- NAA10: IAGP from ClinVar PMID:25099252; IAGP from ClinVar PMID:25741868
- NAA15: IAGP from ClinVar; IAGP from ClinVar PMID:25741868
- NACC1: IAGP from ClinVar PMID:25741868
- NALCN (sodium leak channel, non-selective): IAGP from ClinVar PMID:25683120
- NARS1: IAGP from ClinVar PMID:25741868
- NARS2: IAGP from ClinVar PMID:25807530
- NEB: IAGP from ClinVar PMID:25741868
- NEXMIF: IAGP from ClinVar PMID:25741868
- NF1: IAGP from ClinVar PMID:10677298; IAGP from ClinVar PMID:16944272; IAGP from ClinVar PMID:21354044
- NGLY1 (N-glycanase 1): IAGP from ClinVar PMID:16199547; IAGP from ClinVar PMID:25741868
- NHEJ1: IAGP from ClinVar PMID:16439204
- NIPBL: IAGP from ClinVar PMID:15146186; IAGP from ClinVar PMID:15318302; IAGP from ClinVar PMID:25741868
- NLGN4X: IAGP from ClinVar PMID:18093521
- NONO: IAGP from ClinVar PMID:25741868
- NOTCH2: IAGP from ClinVar PMID:19445024; IAGP from ClinVar PMID:25741868
- NPAS4 (neuronal PAS domain protein 4): IAGP from ClinVar PMID:25741868
- NPTN: IAGP from ClinVar PMID:25741868
- NSD1: IAGP PMID:23599694; IAGP from ClinVar PMID:25741868
- NSD2: IAGP from ClinVar; IAGP from ClinVar PMID:25741868
- NSUN2: IAGP from ClinVar PMID:17576681
- NTRK1: IAGP from ClinVar PMID:10982191; IAGP from ClinVar PMID:25741868
- NUF2: IAGP from ClinVar; IAGP from ClinVar PMID:25741868
- NUP107 (nucleoporin 107): IAGP from ClinVar PMID:25558065
- NUP188: IAGP from ClinVar PMID:25741868
- NUS1: IAGP from ClinVar PMID:24824130; IAGP from ClinVar PMID:25741868
- NUSAP1: IAGP from ClinVar PMID:25741868
- OGT: IAGP from ClinVar; IAGP from ClinVar PMID:25741868
- OPA1: IAGP from ClinVar PMID:17722006
- ORC1: EXP from CTD PMID:21358633
- OSGEP: IAGP from ClinVar PMID:25741868
- OTC: IAGP from ClinVar PMID:25741868
- OTX2: IAGP from ClinVar PMID:19965921
- PADI3: IAGP from ClinVar PMID:25741868
- PAFAH1B1: IAGP from ClinVar; IAGP from ClinVar PMID:10441340; IAGP from ClinVar PMID:25741868
- PAK3: IAGP from ClinVar PMID:25741868
- PAX3: IAGP from ClinVar PMID:25741868
- PCGF2: IAGP from ClinVar PMID:25533962
